GO term: retinal rod cell development
Species: Rattus norvegicus
Database: Gene Ontology annotations
Description: Development of a rod cell, one of the sensory cells in the eye that reacts to the presence of light. Rod cells contain the photopigment rhodopsin or porphyropsin and are responsible for vision in dim light.
Identifier: GO:0046548
Parent terms: is a eye photoreceptor cell development; part of retinal rod cell differentiation
Aspect: biological process
Evidence codes: IBA biological aspect of ancestor; IEA electronic annotation; ISO sequence orthology; ISS sequence or structural similarity

Genes annotated directly (6):
- Rorb (RAR-related orphan receptor B): involved in, ISS; ISO
- Samd7 (sterile alpha motif domain containing 7): involved in, IEA; ISO
- Nrl (neural retina leucine zipper): acts upstream of or within, ISO | involved in, IBA
- Rp1 (RP1, axonemal microtubule associated): involved in, IEA; ISO
- Ahi1 (Abelson helper integration site 1): involved in, ISO
- Samd11 (sterile alpha motif domain containing 11): involved in, ISO

Genes annotated directly: acts upstream of or within, ISO (8):
Alms1, Bbs4, Bhlhe23, Ccdc66, Cfh, Naglu, Ntrk2, Trpm1
